Organism: Rattus norvegicus
Source: Gene Ontology annotations
Aspect: biological process
Evidence codes: IEA electronic annotation; ISO sequence orthology; ISS sequence or structural similarity

Genes annotated directly (6):
- Nherf1 (NHERF family PDZ scaffold protein 1): involved in, ISO
- Crb2 (crumbs cell polarity complex component 2): involved in, ISO
- Wnt11 (Wnt family member 11): acts upstream of or within, ISO
- Wdr1 (WD repeat domain 1): involved in, IEA; ISO
- Lhx2 (LIM homeobox 2): acts upstream of or within, ISO
- Pdcd6ip (programmed cell death 6 interacting protein): involved in, ISS; IEA; ISO

GO term: maintenance of epithelial cell apical/basal polarity
The maintenance of the apicobasal polarity of an epithelial cell.
Identifier: GO:0045199
Parent terms: is a maintenance of apical/basal cell polarity; is a establishment or maintenance of epithelial cell apical/basal polarity
